Organism: Homo sapiens
Source: Gene Ontology annotations
Aspect: biological process
Evidence codes: ISS sequence or structural similarity

Genes annotated directly (1):
- ATP1B2 (ATPase Na+/K+ transporting subunit beta 2): acts upstream of or within, ISS (occurs in Bergmann glial cell; results in movement of cerebellar granule cell; occurs in cerebellum)

GO term: neuronal-glial interaction involved in hindbrain glial-mediated radial cell migration
The changes in adhesion between a neuronal cell and a glial cell as a component of the process of hindbrain glial-mediated radial cell migration.
Identifier: GO:0021944
Parent terms: is a cell-cell adhesion; part of hindbrain radial glia guided cell migration
